hsa-miR-1973
Homo sapiens, DIANA-TarBase v9

Targets supported by HITS-CLIP (51):
- ABCA2 (ATP binding cassette subfamily A member 2)
- AHCYL1 (adenosylhomocysteinase like 1)
- ANKHD1 (ankyrin repeat and KH domain containing 1)
- ANKHD1-EIF4EBP3 (ANKHD1-EIF4EBP3 readthrough)
- ART3 (ADP-ribosyltransferase 3 (inactive))
- ATL1 (atlastin GTPase 1)
- C1QL3 (complement C1q like 3)
- CADM4 (cell adhesion molecule 4)
- CD84 (CD84 molecule)
- CNTN2 (contactin 2)
- CPSF6 (cleavage and polyadenylation specific factor 6)
- CSE1L (chromosome segregation 1 like)
- DYNLL2 (dynein light chain LC8-type 2)
- EIF3B (eukaryotic translation initiation factor 3 subunit B)
- FGFR1OP2 (FGFR1 oncogene partner 2)
- FOXO3 (forkhead box O3)
- HEPACAM (hepatic and glial cell adhesion molecule)
- HEY2 (hes related family bHLH transcription factor with YRPW motif 2)
- HMGCLL1 (3-hydroxy-3-methylglutaryl-CoA lyase like 1)
- KPNA3 (karyopherin subunit alpha 3)
- KTN1 (kinectin 1)
- LANCL1 (LanC like glutathione S-transferase 1)
- LRP12 (LDL receptor related protein 12)
- LRRC4 (leucine rich repeat containing 4)
- MAPRE2 (microtubule associated protein RP/EB family member 2)
- MARK2 (microtubule affinity regulating kinase 2)
- MGAT3 (beta-1,4-mannosyl-glycoprotein 4-beta-N-acetylglucosaminyltransferase)
- MYBPC1 (myosin binding protein C1)
- MYLIP (myosin regulatory light chain interacting protein)
- MYOM2 (myomesin 2)
- NIPAL3 (NIPA like domain containing 3)
- NKAIN2 (sodium/potassium transporting ATPase interacting 2)
- NLGN4X (neuroligin 4 X-linked)
- PAFAH1B1 (platelet activating factor acetylhydrolase 1b regulatory subunit 1)
- PIK3R1 (phosphoinositide-3-kinase regulatory subunit 1)
- PML (PML nuclear body scaffold)
- POGZ (pogo transposable element derived with ZNF domain)
- POMGNT2 (protein O-linked mannose N-acetylglucosaminyltransferase 2 (beta 1,4-))
- PPIG (peptidylprolyl isomerase G)
- PRTFDC1 (phosphoribosyl transferase domain containing 1)
- PSAT1 (phosphoserine aminotransferase 1)
- RANBP2 (RAN binding protein 2)
- SACM1L (SAC1 like phosphatidylinositide phosphatase)
- SLC25A5 (solute carrier family 25 member 5)
- SPTBN2 (spectrin beta, non-erythrocytic 2)
- TRIM32 (tripartite motif containing 32)
- UBR3 (ubiquitin protein ligase E3 component n-recognin 3)
- USP31 (ubiquitin specific peptidase 31)
- VPS13D (vacuolar protein sorting 13 homolog D)
- ZNF536 (zinc finger protein 536)
- ZNF609 (zinc finger protein 609)

Targets supported by PAR-CLIP (22):
KLHDC2, ACACB, COL18A1, CHRNE, DBN1, ARHGAP26, MAP4, CRYBG1, TNFAIP8, HIST1H3B, CTBP1, HDAC2, MT-CYB, KDELR1, HNRNPK, USP1, PLPP6, EPC1, IPO5, IP6K1, DDX5, PRKAA2

Targets supported by qCLASH (1):
- SLC38A2 (solute carrier family 38 member 2)
